Organism: Canis lupus familiaris
Source: Gene Ontology annotations
Aspect: molecular function
Evidence codes: IEA electronic annotation

Genes annotated directly (3):
- CBR4 (carbonyl reductase 4): enables, IEA
- CBR3 (carbonyl reductase 3): enables, IEA
- VAT1 (vesicle amine transport 1): enables, IEA

GO term: NADPH dehydrogenase (quinone) activity
Catalysis of the reaction: NADPH + H+ + a quinone = NADP+ + a quinol.
Identifier: GO:0008753
Parent terms: is a NAD(P)H dehydrogenase (quinone) activity; is a NADPH dehydrogenase activity
